Gene set: Autosomal recessive intermediate Charcot-Marie-Tooth disease type D ORPHA:435998
Species: Homo sapiens
Database: Enrichr library Orphanet Augmented 2021
Set type: genes associated with a disease
Resource: http://www.orphadata.org/

Genes (101):
ELOB, FAU, NDUFA1, POP7, POLR2I, RPL26L1, NDUFA13, NDUFB4, SNRPD2, NDUFB7, PSMB7, PSMB1, DAD1, PSMA7, TRMT112, PRDX5, BCAP31, ROMO1, POLR2K, TXN, PGAM1, EDF1, NME2, PSMB5, CIAO2B,
HINT1, SF3B6, NAA38, MEA1, UQCRQ, PDZD11, COX7A2, ATP5PF, NDUFB9, NAXE, MIF, HSD17B10, DGUOK, LSM4, ANAPC11, MRPL27, SLC25A5, PSMD8, ATP5MK, COX6A1, POLR2G, ATP5PO, PRDX1, TUFM, TMEM147,
MDH2, COPS9, COX4I1, C19orf53, UQCRH, NDUFB10, MRPL51, ATP5ME, SNU13, CUTA, PPIA, NDUFC1, MRPL18, UBE2L3, COPZ1, PSMB3, NHP2, RPS10, ERH, DYNLL1, NDUFC2, TOMM6, NDUFA8, NDUFB11, ATP6V1F,
NOP10, LAMTOR2, COX8A, COX6B1, C11orf98, SF3B5, COX5B, NDUFB8, TMEM256, EIF3I, SEC61B, NDUFS5, PSMD4, NDUFAB1, SNRPG, STRA13, UBL5, ECHS1, COXFA4, COA3, PSMB4, PSMB6, ATP5MF, UQCR10, RNF181,
SNRPC
